# RP11-166D19.1

Organism: Homo sapiens
Source: miEAA, NPInter mature

microRNAs (1):
hsa-miR-106a-3p
